Elevated expression in Proximal tubules (cell type (protein)) (part 1 of 2)
Homo sapiens, Human Protein Atlas

Genes (798):
- CASTOR1: (cell type enhanced, 369808.8 Intensity)
- CRYAA: (cell type enhanced, 14917041.0 Intensity)
- NMRK1: (cell type enhanced, 2158277.4 Intensity)
- SLC22A12 (solute carrier family 22 member 12): (cell type enriched, 45281413.9 Intensity)
- ALDH1B1: (cell type enhanced, 247749679.4 Intensity)
- RDX: (cell type enhanced, 112335594.6 Intensity)
- PLEKHM1: (cell type enriched, 2710.6 Intensity)
- IGFBP6: (group enriched, 2173821.3 Intensity)
- ENTPD5: (group enriched, 91021353.5 Intensity)
- MTM1: (cell type enhanced, 14096563.1 Intensity)
- GATM: (group enriched, 3264416042.9 Intensity)
- SIPA1L1: (cell type enhanced, 4472490.0 Intensity)
- UBAP1: (cell type enhanced, 2843671.6 Intensity)
- PEX6: (cell type enhanced, 1636465.0 Intensity)
- SLC40A1 (solute carrier family 40 member 1): (group enriched, 254180.3 Intensity)
- RMI1: (group enriched, 207826.7 Intensity)
- SUCLG2: (cell type enhanced, 923553821.7 Intensity)
- ADIRF: (group enriched, 12654179.8 Intensity)
- PER1: (group enriched, 500954.2 Intensity)
- ALPL: (cell type enhanced, 2763560.9 Intensity)
- PXMP2: (group enriched, 22089567.7 Intensity)
- PLPPR1: (cell type enhanced, 70092.8 Intensity)
- PTGDS: (group enriched, 2129689.9 Intensity)
- DIO1: (group enriched, 3387491.6 Intensity)
- TMEM256: (cell type enhanced, 17272735.6 Intensity)
- GALNS: (cell type enhanced, 5637064.6 Intensity)
- TMT1B: (group enriched, 13040980.3 Intensity)
- SLC6A6: (group enriched, 1437962.7 Intensity)
- NIT2 (nitrilase family member 2): (group enriched, 333640483.0 Intensity)
- CTSC (cathepsin C): (cell type enhanced, 29926959.6 Intensity)
- AP3S2: (cell type enhanced, 1340979.5 Intensity)
- MIA: (group enriched, 186778.6 Intensity)
- SLC36A2: (group enriched, 14061272.6 Intensity)
- SLC34A3: (group enriched, 13916867.6 Intensity)
- CISD3: (group enriched, 2154.9 Intensity)
- RNF128: (group enriched, 11568.3 Intensity)
- MPV17: (cell type enhanced, 2995900.9 Intensity)
- ACBD4: (group enriched, 92405.9 Intensity)
- VPS35L: (cell type enhanced, 43765691.1 Intensity)
- ATP6V1C1: (cell type enhanced, 76548551.1 Intensity)
- GPRC5C (G protein-coupled receptor class C group 5 member C): (cell type enhanced, 8061810.5 Intensity)
- EAF2: (cell type enriched, 2361.4 Intensity)
- GLI2: (cell type enriched, 6626.3 Intensity)
- MFSD12 (major facilitator superfamily domain containing 12): (cell type enriched, 628777.3 Intensity)
- RNASET2 (ribonuclease T2): (cell type enhanced, 12014115.7 Intensity)
- PDSS2: (cell type enhanced, 6767759.3 Intensity)
- CYB5A: (cell type enhanced, 335788335.0 Intensity)
- SLC17A1: (cell type enriched, 657609.9 Intensity)
- SLC1A1 (solute carrier family 1 member 1): (group enriched, 7973221.9 Intensity)
- LRP2 (LDL receptor related protein 2): (group enriched, 867479948.2 Intensity)
- SLC12A6: (cell type enhanced, 1235022.1 Intensity)
- FBXO9: (cell type enriched, 32045.2 Intensity)
- COMMD6: (cell type enhanced, 1089679.0 Intensity)
- HDHD3: (cell type enhanced, 89212314.5 Intensity)
- ABCC6: (group enriched, 1939133.5 Intensity)
- TRIM44 (TRIM family member 44): (cell type enhanced, 13834.8 Intensity)
- DPP4: (group enriched, 428559154.1 Intensity)
- ACAA1: (group enriched, 186917603.5 Intensity)
- SUGCT: (cell type enriched, 26008041.3 Intensity)
- TSKU: (group enriched, 78998.2 Intensity)
- RPS6KA5: (cell type enhanced, 5624054.8 Intensity)
- SAR1B: (group enriched, 7082833.6 Intensity)
- SLC17A5 (solute carrier family 17 member 5): (cell type enhanced, 1657719.2 Intensity)
- DDO: (cell type enriched, 3691467.5 Intensity)
- DOK4: (cell type enriched, 151598.6 Intensity)
- SLC6A8: (cell type enhanced, 5101352.8 Intensity)
- SAT2: (group enriched, 22288288.0 Intensity)
- STRA6: (cell type enriched, 8032626.0 Intensity)
- NHERF1: (group enriched, 514091562.6 Intensity)
- TREH: (cell type enriched, 14701459.2 Intensity)
- CRYL1: (cell type enhanced, 442086371.1 Intensity)
- SLC51A: (group enriched, 544055.6 Intensity)
- NR4A2: (cell type enhanced, 15040.0 Intensity)
- GPR137B: (group enriched, 819439.5 Intensity)
- TNFAIP1: (cell type enriched, 189542.7 Intensity)
- KLHDC7A: (cell type enhanced, 4170548.1 Intensity)
- SGIP1: (group enriched, 56908003.9 Intensity)
- CDKL1: (group enriched, 1023005.0 Intensity)
- TMEM134: (group enriched, 456192.0 Intensity)
- XYLB: (cell type enhanced, 21855789.5 Intensity)
- AGMAT: (cell type enhanced, 443890848.9 Intensity)
- SPP1: (group enriched, 42659.1 Intensity)
- MARS2: (group enriched, 4042745.9 Intensity)
- SAMD11: (cell type enriched, 14185.8 Intensity)
- SLC9A3: (group enriched, 2248194.9 Intensity)
- HPS1: (cell type enhanced, 1390592.6 Intensity)
- SLC44A4: (cell type enriched, 77728.5 Intensity)
- PDCD7: (group enriched, 1398210.9 Intensity)
- HAO2: (cell type enriched, 77195557.4 Intensity)
- RNF187: (group enriched, 100721.7 Intensity)
- ACCS: (group enriched, 62327.2 Intensity)
- KYNU: (group enriched, 24266539.1 Intensity)
- ACAD10: (cell type enhanced, 26235203.8 Intensity)
- OCIAD2: (cell type enriched, 16638743.7 Intensity)
- UGT3A1: (cell type enhanced, 11554191.4 Intensity)
- SLC5A1 (solute carrier family 5 member 1): (cell type enriched, 36783579.0 Intensity)
- ATP5F1E: (group enriched, 220960.2 Intensity)
- RNF185: (group enriched, 376973.6 Intensity)
- NDUFA1: (cell type enhanced, 9321105.1 Intensity)
- PLS1: (cell type enhanced, 45098234.3 Intensity)
- NINJ1: (cell type enhanced, 877683.2 Intensity)
- FAHD1: (cell type enhanced, 142626281.4 Intensity)
- CYP27A1 (cytochrome P450 family 27 subfamily A member 1): (group enriched, 92158876.1 Intensity)
- PACC1: (cell type enhanced, 356817.2 Intensity)
- SLC25A10: (cell type enhanced, 144564713.3 Intensity)
- ACOX2: (cell type enhanced, 124656571.4 Intensity)
- L3HYPDH: (group enriched, 7349386.7 Intensity)
- PEX26: (cell type enhanced, 1540699.7 Intensity)
- SLC16A4: (group enriched, 3604190.4 Intensity)
- PAX8: (group enriched, 687780.2 Intensity)
- MTRES1: (group enriched, 296876.6 Intensity)
- PEX1: (cell type enhanced, 6177690.6 Intensity)
- COX14: (cell type enhanced, 2643552.3 Intensity)
- POLQ: (cell type enriched, 11099.8 Intensity)
- SNX17: (cell type enhanced, 32358358.4 Intensity)
- SULT1C2: (group enriched, 33021841.0 Intensity)
- SLC3A2: (group enriched, 323764615.2 Intensity)
- AIG1: (group enriched, 631587.0 Intensity)
- ABCC2: (cell type enhanced, 20695784.7 Intensity)
- SLC7A13: (cell type enriched, 8642.8 Intensity)
- SLC4A5: (cell type enriched, 104216.2 Intensity)
- MCAT (malonyl-CoA-acyl carrier protein transacylase): (cell type enhanced, 19503191.2 Intensity)
- COA4: (cell type enriched, 10778.9 Intensity)
- COLEC10: (group enriched, 165219.3 Intensity)
- PLEKHA7: (cell type enhanced, 20700527.4 Intensity)
- ASL: (cell type enhanced, 235707690.5 Intensity)
- ZG16: (cell type enhanced, 547263.1 Intensity)
- ASPDH: (group enriched, 125045686.9 Intensity)
- FAM20A: (group enriched, 137649.7 Intensity)
- SFXN4: (cell type enhanced, 95046686.7 Intensity)
- VARS2: (cell type enhanced, 10568060.1 Intensity)
- DECR2: (group enriched, 50592728.0 Intensity)
- F10: (group enriched, 269355.6 Intensity)
- GUCA2A: (cell type enriched, 4302.3 Intensity)
- SYDE2: (group enriched, 1376321.5 Intensity)
- CXCL14: (group enriched, 11461.5 Intensity)
- CBR3 (carbonyl reductase 3): (group enriched, 78383678.0 Intensity)
- COCH: (cell type enhanced, 3014357.9 Intensity)
- GSTO2 (glutathione S-transferase omega 2): (group enriched, 8965.3 Intensity)
- GPT2: (cell type enhanced, 9841793.7 Intensity)
- ACAD11: (group enriched, 145219030.7 Intensity)
- SLC35B4: (cell type enhanced, 82181.9 Intensity)
- SLC51B (SLC51 subunit beta): (cell type enriched, 546146.7 Intensity)
- SOS2: (cell type enhanced, 1229653.2 Intensity)
- SLC22A8 (solute carrier family 22 member 8): (group enriched, 73082220.2 Intensity)
- NOX4 (NADPH oxidase 4): (cell type enriched, 425395.2 Intensity)
- OAF: (group enriched, 358377.7 Intensity)
- CHDH: (group enriched, 415350651.5 Intensity)
- ESPN: (group enriched, 4229839.0 Intensity)
- ALDH2: (cell type enhanced, 1770465085.0 Intensity)
- AKR1A1 (aldo-keto reductase family 1 member A1): (group enriched, 968857867.1 Intensity)
- BCL2L13: (cell type enhanced, 17682776.0 Intensity)
- RBP4: (cell type enhanced, 182613276.9 Intensity)
- MYO7B: (group enriched, 59118507.6 Intensity)
- HYAL1: (cell type enriched, 276367.7 Intensity)
- CDHR2: (group enriched, 33860978.7 Intensity)
- TMEM192: (cell type enhanced, 9170897.4 Intensity)
- ARSB: (cell type enhanced, 6269587.8 Intensity)
- GSTA2: (group enriched, 359010388.7 Intensity)
- ACADSB (acyl-CoA dehydrogenase short/branched chain): (cell type enhanced, 383813128.3 Intensity)
- MIF: (cell type enhanced, 4313577.8 Intensity)
- NAGLU: (cell type enriched, 15123970.4 Intensity)
- FAM234A (family with sequence similarity 234 member A): (cell type enhanced, 2443428.5 Intensity)
- SLC23A1: (cell type enriched, 75569332.7 Intensity)
- TMEM82: (group enriched, 104725.0 Intensity)
- RNASE6: (cell type enhanced, 10117569.4 Intensity)
- PSPH: (cell type enhanced, 24649449.9 Intensity)
- SDC1: (group enriched, 1748044.7 Intensity)
- PCK1: (group enriched, 314616166.9 Intensity)
- PAFAH2: (cell type enhanced, 5950475.8 Intensity)
- COX18 (cytochrome c oxidase assembly factor COX18): (cell type enhanced, 2023182.5 Intensity)
- MGAM: (group enriched, 180311008.5 Intensity)
- NPC2 (NPC intracellular cholesterol transporter 2): (cell type enhanced, 24698114.7 Intensity)
- OGFOD2: (group enriched, 1485898.8 Intensity)
- FTL: (cell type enhanced, 156470375.1 Intensity)
- C15orf40: (cell type enhanced, 204129.2 Intensity)
- CCT6B: (group enriched, 203965.7 Intensity)
- USH1C: (group enriched, 21346171.1 Intensity)
- NPL: (group enriched, 36354464.8 Intensity)
- SLC7A8: (group enriched, 10707620.7 Intensity)
- ANGPTL3: (group enriched, 3344758.0 Intensity)
- AFTPH: (cell type enhanced, 4859062.5 Intensity)
- ACOT2: (cell type enhanced, 186719062.0 Intensity)
- SLC35F2: (group enriched, 258317.2 Intensity)
- CLTRN: (group enriched, 841288.7 Intensity)
- PTCD2: (group enriched, 1870821.0 Intensity)
- F2RL1: (cell type enriched, 46026.4 Intensity)
- FAM135A: (group enriched, 219380.5 Intensity)
- FAM110C: (group enriched, 4858.0 Intensity)
- DEPDC7: (group enriched, 537827.5 Intensity)
- LGALS2: (group enriched, 15037484.1 Intensity)
- TM7SF3: (cell type enhanced, 414709.1 Intensity)
- RMND1: (cell type enhanced, 20366800.2 Intensity)
- GRIN2D: (cell type enriched, 478444.3 Intensity)
- CPQ: (cell type enhanced, 81511505.8 Intensity)
- SCO1: (cell type enhanced, 5136045.4 Intensity)
- ECHS1 (enoyl-CoA hydratase, short chain 1): (cell type enhanced, 825123488.6 Intensity)
- SARDH (sarcosine dehydrogenase): (group enriched, 260352009.8 Intensity)
- SNX29: (cell type enhanced, 7568595.0 Intensity)
- DHRS4: (cell type enriched, 103390331.9 Intensity)
- PDSS1: (cell type enriched, 1981728.2 Intensity)
- YDJC: (cell type enhanced, 76392.3 Intensity)
- EHHADH: (group enriched, 1053494602.2 Intensity)
- LPIN3: (cell type enhanced, 411686.4 Intensity)
- CYP17A1: (group enriched, 3555989.5 Intensity)
- MAB21L4: (group enriched, 2530628.2 Intensity)
- PEBP4: (group enriched, 6299100.0 Intensity)
- SMURF2: (cell type enhanced, 516520.9 Intensity)
- ISOC2: (cell type enhanced, 110492023.2 Intensity)
- UBAP2 (ubiquitin associated protein 2): (cell type enhanced, 848229.6 Intensity)
- GLS: (cell type enhanced, 254760747.8 Intensity)
- PPP1R16B: (group enriched, 169399.0 Intensity)
- FAM185A: (cell type enhanced, 2133437.8 Intensity)
- AMN: (group enriched, 89798861.8 Intensity)
- AGPAT3: (group enriched, 73283880.5 Intensity)
- PRORP: (cell type enhanced, 3943587.4 Intensity)
- SLC25A37: (cell type enhanced, 150288.5 Intensity)
- FKBPL: (cell type enhanced, 612843.7 Intensity)
- NCOA1: (group enriched, 12870528.3 Intensity)
- MT-ATP8: (cell type enriched, 81209.6 Intensity)
- SDHC (succinate dehydrogenase complex subunit C): (cell type enhanced, 3403863.5 Intensity)
- GAREM1: (group enriched, 537085.2 Intensity)
- SUSD2: (cell type enhanced, 27821591.1 Intensity)
- HSD17B14: (group enriched, 3990364.5 Intensity)
- ALDH4A1: (cell type enhanced, 2553989929.6 Intensity)
- TKFC: (group enriched, 715784232.5 Intensity)
- TTC39B: (cell type enhanced, 8642012.9 Intensity)
- FERMT1: (cell type enhanced, 12109963.3 Intensity)
- TBATA (thymus, brain and testes associated): (group enriched, 40570.3 Intensity)
- SLC25A16: (cell type enhanced, 906540.1 Intensity)
- PAQR7: (group enriched, 700093.1 Intensity)
- EXPH5: (cell type enriched, 11909887.0 Intensity)
- SLC43A2: (cell type enhanced, 6870726.8 Intensity)
- VIPR1: (cell type enriched, 303238.7 Intensity)
- C10orf90: (cell type enriched, 8122.4 Intensity)
- AKR1C3: (group enriched, 180219902.5 Intensity)
- HAAO: (group enriched, 118075258.2 Intensity)
- PTTG1IP (PTTG1 interacting protein): (group enriched, 3818525.9 Intensity)
- GULP1 (GULP PTB domain containing engulfment adaptor 1): (group enriched, 1295528.4 Intensity)
- FRMD1: (cell type enriched, 941048.2 Intensity)
- ECHDC2: (group enriched, 113216026.6 Intensity)
- BAIAP2L2: (group enriched, 2148029.8 Intensity)
- GGH: (cell type enhanced, 85691239.7 Intensity)
- SERPINA5: (group enriched, 68617459.3 Intensity)
- TCAIM: (group enriched, 699701.3 Intensity)
- MLXIPL: (group enriched, 599562.2 Intensity)
- FGD5: (cell type enhanced, 885610.6 Intensity)
- MTMR11: (group enriched, 5541177.4 Intensity)
- CLHC1: (cell type enriched, 11458.4 Intensity)
- HGD: (group enriched, 132571202.8 Intensity)
- GGT1: (cell type enriched, 47899136.3 Intensity)
- LGSN: (cell type enriched, 1416017.7 Intensity)
- RIT1: (group enriched, 631564.7 Intensity)
- GDPD3: (group enriched, 3110933.5 Intensity)
- ZNF408 (zinc finger protein 408): (group enriched, 19036.5 Intensity)
- NAPRT: (cell type enhanced, 158132071.8 Intensity)
- CDH6: (cell type enhanced, 8174760.0 Intensity)
- TMIGD1: (group enriched, 207370.9 Intensity)
- OAT: (cell type enhanced, 112519918.7 Intensity)
- RAB11FIP3: (group enriched, 10423336.6 Intensity)
- FMO1 (flavin containing dimethylaniline monoxygenase 1): (cell type enriched, 299638262.2 Intensity)
- ECI2: (cell type enhanced, 116343595.3 Intensity)
- HKDC1: (cell type enhanced, 37252281.4 Intensity)
- SLC26A1 (solute carrier family 26 member 1): (group enriched, 7875656.3 Intensity)
- ACSF2: (cell type enriched, 505428300.3 Intensity)
- SLC16A12: (cell type enriched, 458064.0 Intensity)
- GALNT14: (cell type enhanced, 1063819.3 Intensity)
- CRYZ: (cell type enhanced, 1082172808.3 Intensity)
- POLDIP2: (cell type enhanced, 69480473.1 Intensity)
- HPGD: (group enriched, 15856449.5 Intensity)
- XPNPEP2: (group enriched, 122321386.4 Intensity)
- AK2: (cell type enhanced, 442852248.6 Intensity)
- MMAA: (cell type enhanced, 22431237.4 Intensity)
- MSRB1: (cell type enriched, 9051.1 Intensity)
- GLOD5: (group enriched, 2762646.4 Intensity)
- TLR10: (group enriched, 399398.2 Intensity)
- DNPH1: (cell type enhanced, 1150448.3 Intensity)
- FASTK: (group enriched, 3629.5 Intensity)
- GP1BB: (cell type enhanced, 5284867.7 Intensity)
- CCL14: (group enriched, 1880240.1 Intensity)
- PAQR5: (cell type enriched, 759221.1 Intensity)
- GPAT3: (cell type enhanced, 13967027.5 Intensity)
- RIPPLY1 (ripply transcriptional repressor 1): (cell type enriched, 16649.7 Intensity)
- PIPOX: (group enriched, 196593387.0 Intensity)
- HMGCL: (cell type enhanced, 98775824.7 Intensity)
- CFD: (group enriched, 57457400.5 Intensity)
- HAUS4: (cell type enhanced, 2399748.9 Intensity)
- DHRS1: (group enriched, 12700580.1 Intensity)
- ALPI: (cell type enriched, 1729655.0 Intensity)
- B3GALNT1: (group enriched, 304212.4 Intensity)
- HIBCH: (cell type enhanced, 673405296.5 Intensity)
- BHMT2: (group enriched, 95107709.1 Intensity)
- PRSS23: (cell type enriched, 39777.1 Intensity)
- GINM1: (cell type enriched, 3992.5 Intensity)
- ALDH7A1: (cell type enhanced, 1292737222.5 Intensity)
- SLC47A2: (cell type enriched, 449825.6 Intensity)
- ACO1: (cell type enhanced, 475750422.7 Intensity)
- PRDM10 (PR/SET domain 10): (group enriched, 1085980.0 Intensity)
- KLC4: (cell type enhanced, 86832562.6 Intensity)
- GLYATL1: (cell type enriched, 133902197.4 Intensity)
- MTHFS: (cell type enhanced, 19460557.9 Intensity)
- IGF2: (cell type enriched, 58560.3 Intensity)
- ABAT: (group enriched, 899525487.9 Intensity)
- ST7L: (cell type enriched, 155378.3 Intensity)
- SCP2: (group enriched, 72862004.1 Intensity)
- DAO: (group enriched, 72337208.4 Intensity)
- PCCA: (cell type enhanced, 426296896.7 Intensity)
- CES2: (group enriched, 158789714.2 Intensity)
- ACAA2: (cell type enhanced, 1359891728.0 Intensity)
- TDP2: (cell type enhanced, 1314847.6 Intensity)
- GATD1: (cell type enhanced, 9914986.5 Intensity)
- GLDC: (group enriched, 142514960.5 Intensity)
- SLC25A1: (cell type enhanced, 161031893.1 Intensity)
- FZD1: (cell type enhanced, 69312.4 Intensity)
- IGFBP4: (group enriched, 842809.2 Intensity)
- PEPD: (group enriched, 185874842.1 Intensity)
- ATP11A: (cell type enhanced, 4804622.9 Intensity)
- TINAG: (group enriched, 151273714.5 Intensity)
- SH3YL1: (group enriched, 2983706.4 Intensity)
- MCUR1: (cell type enhanced, 15616373.1 Intensity)
- PTGR1: (cell type enhanced, 93236009.5 Intensity)
- CAMKMT: (cell type enhanced, 36631.6 Intensity)
- TMEM9 (transmembrane protein 9): (cell type enhanced, 3714556.1 Intensity)
- ANKRD63: (group enriched, 126621.1 Intensity)
- RDH10: (cell type enhanced, 6656063.5 Intensity)
- SNX4: (cell type enhanced, 63363514.7 Intensity)
- CCR1: (cell type enhanced, 45509.8 Intensity)
- THNSL2: (group enriched, 617495.5 Intensity)
- NHERF4 (NHERF family PDZ scaffold protein 4): (cell type enriched, 2934591.8 Intensity)
- AXIN1: (group enriched, 3939.0 Intensity)
- NT5C3B: (cell type enhanced, 564694.1 Intensity)
- ACMSD: (group enriched, 3665576.3 Intensity)
- TPCN2: (group enriched, 748575.0 Intensity)
- SLC27A2: (group enriched, 227496894.5 Intensity)
- FBP2: (group enriched, 140569622.7 Intensity)
- HPD: (group enriched, 169115622.3 Intensity)
- GPR155: (group enriched, 309306.8 Intensity)
- MFHAS1: (cell type enhanced, 2103793.4 Intensity)
- DPYS: (group enriched, 201115522.9 Intensity)
- VWA8: (cell type enhanced, 102300827.3 Intensity)
- PDP2: (group enriched, 634672.6 Intensity)
- NAT8: (group enriched, 215171610.0 Intensity)
- FAM151A: (group enriched, 32368430.8 Intensity)
- ATP23: (group enriched, 186361.6 Intensity)
- ATP6V1G1 (ATPase H+ transporting V1 subunit G1): (cell type enhanced, 63011931.3 Intensity)
- DCUN1D4: (group enriched, 552796.7 Intensity)
- SEPHS2 (selenophosphate synthetase 2): (group enriched, 10391503.6 Intensity)
- CYP4A11: (group enriched, 107792751.2 Intensity)
- AOC1: (group enriched, 69162944.1 Intensity)
- EMX1: (group enriched, 26301382.1 Intensity)
- LAMTOR5: (cell type enriched, 18998.6 Intensity)
- SLC26A6: (group enriched, 4693760.6 Intensity)
- ANKS4B: (cell type enriched, 6445524.4 Intensity)
- CNIH4: (cell type enhanced, 275773.2 Intensity)
- FRK: (cell type enhanced, 6246098.0 Intensity)
- CTSO: (cell type enhanced, 190380.3 Intensity)
- BHMT: (group enriched, 2235446082.8 Intensity)
- GPX3: (group enriched, 244874236.3 Intensity)
- SLC25A38: (cell type enriched, 37678.0 Intensity)
- RNASE4 (ribonuclease A family member 4): (cell type enriched, 58947.0 Intensity)
- UGT2A3: (cell type enhanced, 30000949.4 Intensity)
- ANGPTL8: (cell type enhanced, 264492.6 Intensity)
- FAH (fumarylacetoacetate hydrolase): (group enriched, 155676764.2 Intensity)
- UGT3A2: (cell type enriched, 108499.7 Intensity)
- MTCH2: (cell type enhanced, 173473631.2 Intensity)
- BDH2: (group enriched, 333559750.2 Intensity)
- DPEP1: (group enriched, 485320192.2 Intensity)
- COTL1: (group enriched, 322726767.2 Intensity)
- GNS: (cell type enhanced, 35192831.8 Intensity)
- SIAE: (cell type enhanced, 27608877.3 Intensity)
- SLC5A6: (group enriched, 218634.5 Intensity)
- BBOX1: (group enriched, 399576941.0 Intensity)
- GCHFR: (cell type enhanced, 20531435.9 Intensity)
- GK3: (cell type enriched, 5867.1 Intensity)
- DACH1: (group enriched, 760659.6 Intensity)
- GRHPR: (cell type enhanced, 429558153.9 Intensity)
- ARID5B: (cell type enhanced, 410358.1 Intensity)
- GGACT: (group enriched, 80010288.1 Intensity)
- SFXN2 (sideroflexin 2): (group enriched, 183950726.8 Intensity)
- SLC2A11: (cell type enriched, 418439.5 Intensity)
- TYSND1: (cell type enhanced, 887214.5 Intensity)
- SLC28A1 (solute carrier family 28 member 1): (cell type enriched, 5200455.6 Intensity)
- ANKRD49: (cell type enhanced, 105670.5 Intensity)
- SLC13A1: (cell type enriched, 3897.5 Intensity)
- CSNK1G3: (group enriched, 165544.1 Intensity)
- ECM2: (group enriched, 437085.9 Intensity)
- RENBP (renin binding protein): (group enriched, 90300005.2 Intensity)
- DENND10: (cell type enhanced, 670969.1 Intensity)
- ACSM2A: (cell type enhanced, 100225671.3 Intensity)
- ARVCF: (cell type enhanced, 5931409.5 Intensity)
- AQP1: (cell type enriched, 156210893.7 Intensity)
- WEE2: (cell type enriched, 58172.2 Intensity)
- GHDC: (cell type enhanced, 51347901.8 Intensity)
- GLRX: (cell type enhanced, 69156141.2 Intensity)
- KMO: (group enriched, 34551034.8 Intensity)
- PDZK1IP1: (group enriched, 49668934.6 Intensity)
